GO term: artery morphogenesis
Species: Mus musculus
Database: Gene Ontology annotations
Description: The process in which the anatomical structures of arterial blood vessels are generated and organized. Arteries are blood vessels that transport blood from the heart to the body and its organs.
Identifier: GO:0048844
Synonyms: arterial morphogenesis; arteriogenesis
Parent terms: is a blood vessel morphogenesis; part of artery development
Child terms with annotated genes: aorta morphogenesis (35); coronary artery morphogenesis (10); pulmonary artery morphogenesis (6); renal artery morphogenesis (2); pharyngeal arch artery morphogenesis (13); ductus arteriosus closure (6)
Aspect: biological process
Evidence codes: IEA electronic annotation; IGI genetic interaction; IMP mutant phenotype; ISO sequence orthology

Genes annotated directly (30):
- Angptl3 (angiopoietin-like 3): involved in, IMP PMID:12671033
- Apob (apolipoprotein B): acts upstream of or within, IGI with Apoe PMID:16230502
- Apoe (apolipoprotein E): acts upstream of or within, IGI with Apob PMID:16230502
- Chd7 (chromodomain helicase DNA binding protein 7): acts upstream of or within, IGI with Tbx1 PMID:19855134
- Chrd (chordin): involved in, IMP PMID:17685487
- Comp (cartilage oligomeric matrix protein): acts upstream of or within, IMP PMID:27151399
- Eng (endoglin): involved in, IMP PMID:10348742
- Foxc1 (forkhead box C1): acts upstream of or within, IMP PMID:10479458
- Foxc2 (forkhead box C2): acts upstream of or within, IMP PMID:10479458; IMP PMID:9409679
- Gja5 (gap junction protein, alpha 5): involved in, IMP PMID:20530546
- Hes1 (hes family bHLH transcription factor 1): involved in, IMP PMID:20122914
- Hoxa1 (homeobox A1): involved in, ISO
- Hoxa13 (homeobox A13): acts upstream of or within, IMP PMID:18483557
- Ldlr (low density lipoprotein receptor): involved in, IMP (occurs in aorta) PMID:22927332
- Nf1 (neurofibromin 1): acts upstream of or within, IMP PMID:7926784
- Notch1 (notch 1): involved in, IEA
- Notch3 (notch 3): acts upstream of or within, IMP PMID:23117660 | involved in, IEA
- Nrp1 (neuropilin 1): involved in, IMP (occurs in hindlimb) PMID:23639442; IMP (occurs in heart) PMID:24401374
- Prdm1 (PR domain containing 1, with ZNF domain): acts upstream of or within, IGI with Tbx1 PMID:24821700; IMP PMID:24821700
- Prrx1 (paired related homeobox 1): acts upstream of or within, IGI with Prrx2 PMID:10664157; IMP PMID:10664157
- Prrx2 (paired related homeobox 2): acts upstream of or within, IGI with Prrx1 PMID:10664157
- Rbpj (recombination signal binding protein for immunoglobulin kappa J region): acts upstream of or within, IMP PMID:23117660
- Smad7 (SMAD family member 7): involved in, IMP PMID:18952608
- Stra6 (stimulated by retinoic acid gene 6): involved in, ISO
- Tbx1 (T-box 1): acts upstream of or within, IMP PMID:11242110; IGI with Gbx2 PMID:19700621; IGI with Chd7 PMID:19855134; IGI with Prdm1 PMID:24821700
- Tgfbr1 (transforming growth factor, beta receptor I): acts upstream of or within, IMP PMID:17078885
- Tgfbr2 (transforming growth factor, beta receptor II): involved in, IEA; ISO
- Vegfa (vascular endothelial growth factor A): acts upstream of or within, IMP PMID:10229225
- Wnt11 (WNT family member 11): acts upstream of or within, IMP PMID:17767158
- Zmiz1 (zinc finger, MIZ-type containing 1): acts upstream of or within, IMP PMID:17967885

Further genes annotated to more specific terms (49):
Lrp2 Fkbp10 Myocd Hey2 Arid2 Megf8 Bmpr1a Srf Pdgfrb Adamts9 Hey1 Jag1 Kat6a Col3a1 Tbx2 Folr1 Adgrf4 Ctnnb1 Tfap2b Mir143 Sec24b Efemp2 Ednra Nprl3 Fgf8
Prox1 Ptger4 Tgfb2 Lrp1 Hand2 Hpgd Adgrf5 Pkd2 Foxf1 Sox4 Acvrl1 Mir145a Bmpr2 Six1 Bmp4 Foxh1 Dll4 Mylk Cited2 Nog Edn1 Smarca4 Eya1 Naglu
